Gene set: MP:0008593 increased circulating interleukin-10 level
Species: Mus musculus
Database: Enrichr library MGI Mammalian Phenotype 2017
Set type: genes associated with a phenotype

Genes (15):
Apex1, CCL13, Dusp1, Fos, Foxp3, Il6, Itgal, Mir146, Nfil3, Olr1, Pcsk1, Pip4k2c, Ptpn6, Sirt3, Tbk1
